lateral mesoderm formation (GO:0048370)
Homo sapiens, miEAA, GO Annotations indirect mature

microRNAs (25):
hsa-miR-101-3p, hsa-miR-1277-5p, hsa-miR-139-3p, hsa-miR-1827, hsa-miR-190a-3p, hsa-miR-219b-3p, hsa-miR-302f, hsa-miR-3613-3p, hsa-miR-4252, hsa-miR-448, hsa-miR-4537, hsa-miR-4722-5p, hsa-miR-4728-3p, hsa-miR-4768-3p, hsa-miR-5011-5p, hsa-miR-5694, hsa-miR-5700, hsa-miR-582-5p, hsa-miR-655-5p, hsa-miR-665, hsa-miR-6808-5p, hsa-miR-6840-3p, hsa-miR-6893-5p, hsa-miR-940, hsa-miR-943
